Phenotype: abnormal umbilical cord morphology
Species: Mus musculus
Database: Mouse Genome Informatics, Mammalian Phenotype annotations of single-gene genotypes
Description: any structural anomaly of the connective stalk between the fetus and the placenta
Identifier: MP:0001725
Synonyms: abnormal chorda umbilicalis morphology; abnormal funiculus umbilicalis morphology
Parent terms: is a abnormal extraembryonic tissue morphology
Child terms with annotated genes: umbilical hernia (13); absent umbilical cord (4); abnormal umbilical cord blood vessel morphology (29); short umbilical cord (1); umbilical cord hemorrhage (1); abnormal physiological umbilical hernia morphology (1)

Genes whose perturbation gives this phenotype (4):
- Ncoa2 (nuclear receptor coactivator 2): Ncoa2<em1(IMPC)Mbp>/Ncoa2<em1(IMPC)Mbp>
- Mthfd2 (methylenetetrahydrofolate dehydrogenase (NAD+ dependent), methenyltetrahydrofolate cyclohydrolase): Mthfd2<tm1b(EUCOMM)Wtsi>/Mthfd2<tm1b(EUCOMM)Wtsi>
- Adam10 (a disintegrin and metallopeptidase domain 10): Adam10<tm1Psa>/Adam10<tm1Psa> PMID:12354787
- Fgfr2 (fibroblast growth factor receptor 2): Fgfr2<tm3Ewj>/Fgfr2<+> PMID:22585574

Further genes annotated to more specific terms (46):
- H13 (histocompatibility 13)
- Cdh5 (cadherin 5)
- Dll4 (delta like canonical Notch ligand 4)
- Ramp2 (receptor (calcitonin) activity modifying protein 2)
- D930028M14Rik (RIKEN cDNA D930028M14 gene)
- Traf6 (TNF receptor-associated factor 6)
- Adm (adrenomedullin)
- F9 (coagulation factor IX)
- Pam (peptidylglycine alpha-amidating monooxygenase)
- Brd2 (bromodomain containing 2)
- Smad1 (SMAD family member 1)
- Xpnpep1 (X-prolyl aminopeptidase (aminopeptidase P) 1, soluble)
- Pcdhg
- Lx (luxate)
- Gad1 (glutamate decarboxylase 1)
- Atp11a (ATPase, class VI, type 11A)
- Slc25a20 (solute carrier family 25 (mitochondrial carnitine/acylcarnitine translocase), member 20)
- Trp63 (transformation related protein 63)
- Slc32a1 (solute carrier family 32 (GABA vesicular transporter), member 1)
- Samd1 (sterile alpha motif domain containing 1)
- Psph (phosphoserine phosphatase)
- Cdnf (cerebral dopamine neurotrophic factor)
- Nprl3 (nitrogen permease regulator-like 3)
- Vangl2 (VANGL planar cell polarity 2)
- Bmp5 (bone morphogenetic protein 5)
- Nbea (neurobeachin)
- Myh10 (myosin, heavy polypeptide 10, non-muscle)
- Cert1 (ceramide transporter 1)
- Col27a1 (collagen, type XXVII, alpha 1)
- Kctd10 (potassium channel tetramerisation domain containing 10)
- B9d2 (B9 protein domain 2)
- Trp53bp2 (transformation related protein 53 binding protein 2)
- Zmynd11 (zinc finger, MYND domain containing 11)
- Tbx4 (T-box 4)
- Lrp2 (low density lipoprotein receptor-related protein 2)
- Pbx1 (pre B cell leukemia homeobox 1)
- Rpgrip1l (Rpgrip1-like)
- Adcy9 (adenylate cyclase 9)
- Hoxa13 (homeobox A13)
- Erf (Ets2 repressor factor)
- Chst11 (carbohydrate sulfotransferase 11)
- Gpc3 (glypican 3)
- Ift27 (intraflagellar transport 27)
- 1700067K01Rik (RIKEN cDNA 1700067K01 gene)
- Gm5544 (predicted gene 5544)
- Tcf7l2 (transcription factor 7 like 2, T cell specific, HMG box)
